Organism: Homo sapiens
Source: miEAA, NPInter mature

microRNAs (90):
hsa-miR-103a-2-5p, hsa-miR-1180-3p, hsa-miR-1204, hsa-miR-1224-3p, hsa-miR-1226-3p, hsa-miR-1245a, hsa-miR-1252-5p, hsa-miR-125a-3p, hsa-miR-125b-1-3p, hsa-miR-1269a, hsa-miR-127-3p, hsa-miR-1286, hsa-miR-1289, hsa-miR-1298-5p, hsa-miR-1304-5p, hsa-miR-132-3p, hsa-miR-1324, hsa-miR-145-3p, hsa-miR-146a-3p, hsa-miR-146b-3p, hsa-miR-149-3p, hsa-miR-15b-5p, hsa-miR-16-1-3p, hsa-miR-1910-5p, hsa-miR-1911-3p,
hsa-miR-1914-3p, hsa-miR-195-3p, hsa-miR-203a-3p, hsa-miR-214-3p, hsa-miR-216a-3p, hsa-miR-221-3p, hsa-miR-2278, hsa-miR-2355-5p, hsa-miR-24-2-5p, hsa-miR-28-3p, hsa-miR-296-3p, hsa-miR-297, hsa-miR-298, hsa-miR-29a-3p, hsa-miR-29b-2-5p, hsa-miR-29c-3p, hsa-miR-3065-3p, hsa-miR-3139, hsa-miR-3147, hsa-miR-3151-5p, hsa-miR-3163, hsa-miR-3164, hsa-miR-3182, hsa-miR-3186-3p, hsa-miR-3192-5p,
hsa-miR-326, hsa-miR-328-3p, hsa-miR-330-3p, hsa-miR-338-3p, hsa-miR-342-3p, hsa-miR-346, hsa-miR-361-3p, hsa-miR-424-5p, hsa-miR-4265, hsa-miR-4276, hsa-miR-4296, hsa-miR-4310, hsa-miR-4319, hsa-miR-432-3p, hsa-miR-4322, hsa-miR-4330, hsa-miR-485-3p, hsa-miR-492, hsa-miR-497-3p, hsa-miR-503-3p, hsa-miR-504-5p, hsa-miR-505-3p, hsa-miR-516b-3p, hsa-miR-517-5p, hsa-miR-526b-3p,
hsa-miR-548p, hsa-miR-548q, hsa-miR-564, hsa-miR-573, hsa-miR-604, hsa-miR-608, hsa-miR-631, hsa-miR-652-3p, hsa-miR-663b, hsa-miR-708-3p, hsa-miR-762, hsa-miR-874-3p, hsa-miR-890, hsa-miR-940, hsa-miR-98-5p

microRNA set: BSG
